Organism: Homo sapiens
Source: miEAA, NPInter mature

microRNAs (1):
hsa-miR-4676-3p

microRNA set: RP11-686D16.1
